Gene set: regulation of neutrophil migration (GO:1902622)
Species: Danio rerio
Database: FishEnrichr library GO Biological Process GeneRIF
Set type: genes linked to the term through PubMed papers that mention both

Genes (11):
- per2 (period circadian clock 2)
- 192346
- il1b (interleukin 1, beta)
- dre-mir-722 (microRNA 722)
- cxcr2 (C-X-C motif chemokine receptor 2)
- spi1b (Spi-1 proto-oncogene b)
- csf3a (colony stimulating factor 3 (granulocyte) a)
- per1b (period circadian clock 1b)
- rac2 (Rac family small GTPase 2)
- cxcl8b.1 (C-X-C motif chemokine ligand 8b, tandem duplicate 1)
- hif1ab (hypoxia inducible factor 1 subunit alpha b)
